Organism: Mus musculus
Source: Mouse Genome Informatics, Mammalian Phenotype annotations of single-gene genotypes

Genes whose perturbation gives this phenotype (3):
- Phox2a (paired-like homeobox 2a): Phox2a<tm1.1Sgu>/Phox2a<tm1.1Sgu> PMID:10882479; Phox2a<tm1Jbr>/Phox2a<tm1Jbr> PMID:9115735; Phox2a<tm1Jbr>/Phox2a<tm1Jbr> PMID:20133851
- Gfra1 (glial cell line derived neurotrophic factor family receptor alpha 1): Gfra1<tm1Bjh>/Gfra1<tm1Bjh> PMID:11069590
- Ret (ret proto-oncogene): Ret<tm3.1(RET)Jmi>/Ret<+> PMID:15469971

Phenotype: abnormal pterygopalatine ganglion morphology
any structural anomaly of the small parasympathetic ganglion that supplies nerve fibers to the lacrimal, nasal, palatine and pharyngeal glands
Identifier: MP:0008314
Synonyms: abnormal Meckel ganglion morphology; abnormal nasal ganglion morphology; abnormal palatine ganglion morphology; abnormal pterygopalatine ganglia morphology; abnormal sphenopalatine ganglion morphology
Parent terms: is a abnormal parasympathetic ganglion morphology
